Organism: Homo sapiens
Source: miEAA, GO Annotations indirect mature

microRNAs (32):
- hsa-miR-6749-3p
- hsa-miR-3620-3p
- hsa-miR-1825
- hsa-miR-4786-3p
- hsa-miR-4691-5p
- hsa-miR-627-3p
- hsa-miR-199a-5p
- hsa-miR-6792-3p
- hsa-miR-16-5p
- hsa-miR-665
- hsa-miR-124-5p
- hsa-miR-153-5p
- hsa-miR-10b-5p
- hsa-miR-670-3p
- hsa-miR-3925-3p
- hsa-miR-192-5p
- hsa-miR-199b-5p
- hsa-miR-1238-3p
- hsa-miR-616-3p
- hsa-miR-124-3p
- hsa-miR-335-5p
- hsa-miR-765
- hsa-miR-126-5p
- hsa-miR-10a-5p
- hsa-miR-29b-3p
- hsa-miR-6871-3p
- hsa-miR-215-5p
- hsa-miR-4255
- hsa-miR-377-3p
- hsa-miR-3663-3p
- hsa-miR-26b-5p
- hsa-miR-1250-3p

microRNA set: chondroitin sulfate proteoglycan biosynthetic process, polysaccharide chain biosynthetic process (GO:0050653)
